Cell type: Tolerogenic dendritic cell, Lung
Species: Mus musculus
Database: CellMarker 2.0
Papers: Lung IFNAR1 hi TNFR2 + cDC2 promotes lung regulatory T cells induction and maintains lung mucosal tolerance at steady state. Mucosal immunology 2020 (PMID 31959883)
Tissue: Lung
Condition: normal

Marker genes (4):
- Arg1 (arginase, liver): reported as Arg-1; experiment (PMID 31959883)
- Btla (B and T lymphocyte associated): experiment (PMID 31959883)
- PD-L1: experiment (PMID 31959883)
- Pdcd1lg2 (programmed cell death 1 ligand 2): reported as PD-L2; experiment (PMID 31959883)
